# positive regulation of catabolic process

Organism: Gallus gallus
Source: Gene Ontology annotations
Aspect: biological process
Evidence codes: IEA electronic annotation

Any process that activates or increases the frequency, rate or extent of the chemical reactions and pathways resulting in the breakdown of substances.

Genes annotated directly: involved in, IEA (6):
- PRKAA1 (protein kinase AMP-activated catalytic subunit alpha 1)
- PARK2 (parkin RBR E3 ubiquitin protein ligase)
- ITCH (itchy E3 ubiquitin protein ligase)
- TRIM32 (tripartite motif containing 32)
- PRKAA2 (protein kinase AMP-activated catalytic subunit alpha 2)
- ATG7 (autophagy related 7)

Further genes annotated to more specific terms (281):
A0A8V0YDX3, A0A8V0YHR3, A0A8V0YJ50, A0A8V0YNK0, AAED1, ABCD2, ABHD4, ADAM8, ADIPOR1, ADRA2A, AGO2, AGO3, ALKBH5, AMBRA1, AMER1, ANGPTL3, APOA4, APOA5, APP, ASB11, ASB13, ASB5, ASB9, ATG101, ATM,
ATXN3, AXIN1, AXIN2, BAG2, BAG3, BCAP29, BECN1, C9orf72, CATSPER4, CAV1, CBFA2T3, CCDC6, CD81, CDC20B, CDK5RAP3, CERS1, CLU, CNOT1, CNOT4, CNOT7, CNOT8, CNOT9, CPEB3, CSNK1D, CSNK1E,
CSNK2A1, CUL4A, DAB2, DAB2IP, DAGLB, DAPK1, DCAF1, DCN, DCP1A, DCP1B, DCP2, DCPS, DDA1, DDB1, DDRGK1, DEPDC5, DEPTOR, DET1, DHRSX, DHX36, DIS3L2, DND1, DTL, DTX3L, DVL1,
ECSCR, EGF, EIF2AK1, EIF4ENIF1, ELAPOR1, ENDOG, ENPP7, EZR, FAF1, FBXO7, FBXW7, FBXW8, FLCN, FOXO1, FTO, FXR1, FYCO1, FZR1, GIGYF2, GLTSCR2, GNAI3, GRSF1, HELZ, HERPUD1, HNF4A,
HSPA5, HSPB8, HTT, IGF1, INFG, INSR, KCNE2, KHSRP, L3MBTL3, LAPTM5, LARP1, LOC101750560, LOC107051846, LOC419074, LRP1, LRRK2, LRSAM1, LSM1, MARCHF2, MDM2, METTL14, METTL16, MID2, MLXIPL, MOV10,
MSN, MTOR, MUL1, MYLIP, NANOS1, NKD1, NOCT, NOD1, NPRL3, NRDC, NSF, NUB1, OAZ1, OAZ2, OPTN, OSBPL7, P2RX7, PABIR1, PABIR2, PABPN1L, PACSIN3, PAFAH1B2, PAN2, PAN3, PAQR3,
PARN, PATL1, PATL2, PCSK9, PDE12, PHKA1, PIK3C2A, PINK1, PIP4K2A, PIP4K2C, PIWIL1, PLEKHF1, PLEKHN1, PLK1, PLK2, PLK3, PNLDC1, PNPLA3, PNPT1, PPEF1, PRICKLE1, PRKD1, PRR5L, PSEN1, PSMD10,
PTEN, PTK2B, PTPN1, PUM1, QKI, RAB37, RAB3GAP2, RAB7A, RACK1, RAD23A, RB1CC1, RBM24, RBX1, RC3H1, RC3H2, RCHY1, RDX, RFWD2, RIDA, RILP, RNF139, RNF152, RNF41, RNFT1, RNFT2,
RUFY4, SAMD4A, SCT, SEC22B, SESN1, SESN2, SESN3, SESN4, SETD2, SGSM3, SH3RF2, SIK2, SIRT1, SIRT2, SLC35D3, SMCR8, SNF8, SNX18, SNX33, SNX4, SNX7, SOCS4, SOCS5, SORL1, SQSTM1,
SRC, STK11, STUB1, SUPT5H, SUPV3L1, TARDBP, TBK1, TFEB, TMEM173, TMEM259, TMEM59, TNFAIP3, TNFRSF1B, TNRC6A, TNRC6C, TOM1, TP53INP1, TRAF7, TRIB1, TRIM23, TRIM65, TRIM71, TRIM8, TSC2, TWIST1,
UBQLN1, UBR4, UBXN2A, UCHL1, UFL1, ULK1, UPF1, USP13, USP20, USP33, USP5, VGLL4, VPS13D, VPS35, WAC, WDR24, YTHDF1, YTHDF2, YTHDF3, ZAP1, ZC3H12A, ZC3H12B, ZC3H12C, ZC3H12D, ZC3H18,
ZCCHC11, ZCCHC6, ZER1, ZFP36L1, ZFP36L2, ZSWIM8

Identifier: GO:0009896
Synonyms: positive regulation of breakdown; positive regulation of catabolism; positive regulation of degradation; up regulation of catabolic process; up-regulation of catabolic process; upregulation of catabolic process
Parent terms: is a positive regulation of metabolic process; is a regulation of catabolic process
Regulates: positively regulates catabolic process
Child terms with annotated genes: positive regulation of mitochondrial RNA catabolic process (3); positive regulation of autophagy (87); positive regulation of nucleotide catabolic process (9); positive regulation of protein catabolic process (114); positive regulation of glycogen catabolic process (1); RNA destabilization (58); positive regulation of lipid catabolic process (14); positive regulation of mRNA catabolic process (65); positive regulation of ornithine catabolic process (1); positive regulation of miRNA catabolic process (3); positive regulation of receptor catabolic process (5)
